Set: GOBP_BASE_EXCISION_REPAIR_AP_SITE_FORMATION
Species: Mus musculus
Database: MSigDB 2026.2.Mm, GO biological process
Description: base-excision repair, AP site formation
Exact source: GO:0006285

Members (9):
Cul4a Dcaf1 Ddb1 Ercc5 Nthl1 Ogg1 Rbx1 Tdg Ung
